Disease: Carotid Artery Plaque
Species: Homo sapiens
Database: DisGeNET, all sources
UMLS: C0751633
Class: Acquired Abnormality

Score 0.3 or more (5):
- APOE (apolipoprotein E)
- CXCL9 (C-X-C motif chemokine ligand 9)
- TNFRSF11B (TNF receptor superfamily member 11b)
- CLEC11A (C-type lectin domain containing 11A)
- SPP1 (secreted phosphoprotein 1)

Score below 0.1, mostly text-mined (36):
- CRP (C-reactive protein)
- CX3CR1 (C-X3-C motif chemokine receptor 1)
- F3 (coagulation factor III, tissue factor)
- ITGB3 (integrin subunit beta 3)
- APP (amyloid beta precursor protein)
- BGLAP (bone gamma-carboxyglutamate protein)
- FBN2 (fibrillin 2)
- FCGR2A (Fc gamma receptor IIa)
- IFNG (interferon gamma)
- IL2RA (interleukin 2 receptor subunit alpha)
- ISG20 (interferon stimulated exonuclease gene 20)
- ITGA5 (integrin subunit alpha 5)
- ITGAV (integrin subunit alpha V)
- LPA (lipoprotein(a))
- LPL (lipoprotein lipase)
- LUM (lumican)
- NOS2 (nitric oxide synthase 2)
- PTGS2 (prostaglandin-endoperoxide synthase 2)
- CCL2 (C-C motif chemokine ligand 2)
- CX3CL1 (C-X3-C motif chemokine ligand 1)
- STAT1 (signal transducer and activator of transcription 1)
- TAC1 (tachykinin precursor 1)
- TLR4 (toll like receptor 4)
- CXCR4 (C-X-C motif chemokine receptor 4)
- PLA2G7 (phospholipase A2 group VII)
- FGF23 (fibroblast growth factor 23)
- ADIPOQ (adiponectin, C1Q and collagen domain containing)
- PROCR (protein C receptor)
- ADAMTS7 (ADAM metallopeptidase with thrombospondin type 1 motif 7)
- SMUG1 (single-strand-selective monofunctional uracil-DNA glycosylase 1)
- FOXP3 (forkhead box P3)
- P2RY12 (purinergic receptor P2Y12)
- ADGRV1 (adhesion G protein-coupled receptor V1)
- FOXP2 (forkhead box P2)
- CDAN1 (codanin 1)
- CCR2 (C-C motif chemokine receptor 2)
